# positive regulation of hormone biosynthetic process

Organism: Homo sapiens
Source: Gene Ontology annotations
Aspect: biological process
Evidence codes: IDA direct assay; IEA electronic annotation; ISS sequence or structural similarity

Any process that activates or increases the frequency, rate or extent of the chemical reactions and pathways resulting in the formation of hormones.

Genes annotated directly (3):
- ARNT (aryl hydrocarbon receptor nuclear translocator): involved in, IDA PMID:1448077
- EGR1 (early growth response 1): involved in, ISS; IEA
- HIF1A (hypoxia inducible factor 1 subunit alpha): involved in, IDA PMID:1448077

Further genes annotated to more specific terms (8):
NR5A2 ADM POR WNT4 MC2R BMP6 POMC DAB2

Identifier: GO:0046886
Synonyms: positive regulation of hormone anabolism; positive regulation of hormone biosynthesis; positive regulation of hormone formation; positive regulation of hormone synthesis; up regulation of hormone biosynthetic process; up-regulation of hormone biosynthetic process
Parent terms: is a positive regulation of biosynthetic process; is a positive regulation of hormone metabolic process; is a regulation of hormone biosynthetic process
Regulates: positively regulates hormone biosynthetic process
Child terms with annotated genes: positive regulation of steroid hormone biosynthetic process (7); positive regulation of progesterone biosynthetic process (1)
